Set: regulation of translation
Species: Homo sapiens
Database: Harmonizome dataset GO Biological Process Annotations 2025
Description: Any process that modulates the frequency, rate or extent of the chemical reactions and pathways resulting in the formation of proteins by the translation of mRNA. (Gene Ontology, GO_0006417)
Link: http://amigo.geneontology.org/amigo/term/GO:0006417
Set type: biological process
Association: gene-biological process associations from curated gene annotations
Measurement: association by literature curation

Genes (202):
ABCF1, AGO2, AIFM2, ALKBH1, ALKBH5, APP, ATXN2, BCL3, BTG2, BZW1, BZW2, CALR, CAPRIN1, CD28, CIRBP, CNOT1, CNOT10, CNOT9, CPEB3, CSDE1, CSNK2A2, CTIF, CYFIP1, DAPK1, DAPK3,
DDX1, DDX25, DDX3X, DDX6, DHFR, DHX36, DHX9, DNAJC5, DUS3L, EEF2, EIF1, EIF1B, EIF2A, EIF2AK1, EIF2AK2, EIF2AK3, EIF2AK4, EIF2B2, EIF2B4, EIF3B, EIF3C, EIF3D, EIF3E, EIF3H, EIF4A2,
EIF4A3, EIF4B, EIF4E, EIF4E2, EIF4EBP1, EIF4ENIF1, EIF4G1, EIF4G2, EIF4G3, EIF4H, EIF5, EIF5B, EIF6, ELAVL1, ELP2, ELP3, ELP4, ELP5, ELP6, ENC1, EPHA4, EPRS1, ERBB2, ETF1, FMR1,
FOXO3, FXR1, FXR2, GAPDH, GCN1, GEMIN5, GIGYF2, GRB7, GSPT1, GUF1, GZMB, HNRNPD, HSPB1, IFRD2, IGF2BP1, IGF2BP2, IGF2BP3, IGFBP5, IL6, ILF3, IMPACT, KDELR2, KLHL25, KRT13, LARP1,
LARP1B, LARP4, LARP4B, LIN28A, LRPPRC, LSM14A, MALSU1, MAPKAPK5, METAP1, METTL14, METTL18, METTL3, METTL5, MIF4GD, MRPL13, MSI1, MSI2, MTG1, MTG2, MTIF2, MTOR, MTPN, NANOS1, NANOS2, NANOS3,
NAT10, NCBP1, NCBP2, NIBAN1, NOLC1, NPM1, NSUN3, NSUN5, OGFOD1, OGT, OTUD6B, PAIP1, PAIP2, PAIP2B, PATL2, PCIF1, PKP3, PLXNB2, POLDIP3, PPP1R15A, PRKCH, PRKCSH, PRKDC, PRMT1, PRR16,
PUM3, PUS7, PYM1, QKI, QTGAL, QTMAN, RACK1, RBM3, RBM4, RBM4B, RIDA, RNF139, RPL13A, RPL15, RPL26, RPL5, RPS27L, RPS3, RPS4X, RPS6KA1, RPS6KA3, RPS6KB1, SAMD4A, SERBP1, SHFL,
SHMT1, SHMT2, SSB, STK39, SYNCRIP, TCOF1, TENT5B, THBS1, TIA1, TOB1, TRAP1, TRIM71, TSFM, TYMS, UPF1, UPF3A, UPF3B, WT1, YBX1, YBX2, YTHDF1, YTHDF3, ZAR1, ZAR1L, ZCCHC4,
ZNF385A, ZNF540
